GO term: rRNA pseudouridine synthase activity
Species: Pseudomonas aeruginosa PAO1
Database: Gene Ontology annotations
Description: Catalysis of the reaction: a uridine in rRNA = a pseudouridine in rRNA. Conversion of uridine in an rRNA molecule to pseudouridine by rotation of the C1'-N-1 glycosidic bond of uridine in RNA to a C1'-C5.
Identifier: GO:0120159
Parent terms: is a pseudouridine synthase activity; is a catalytic activity, acting on RNA
Child terms with annotated genes: 16S rRNA pseudouridine(516) synthase activity (1); 23S rRNA pseudouridine(2457) synthase activity (1); 23S rRNA pseudouridine(2604) synthase activity (1); 23S rRNA pseudouridine(2605) synthase activity (1); 23S rRNA pseudouridine(1911/1915/1917) synthase activity (1); 23S rRNA pseudouridine(955/2504/2580) synthase activity (1); 23S rRNA pseudouridine(746) synthase activity (1)
Aspect: molecular function
Evidence codes: IEA electronic annotation

Genes annotated directly: enables, IEA (4):
- rluD (pseudouridine synthase)
- PA0733 (16S rRNA pseudouridine(516) synthase)
- PA3179 (ribosomal large subunit pseudouridine synthase B)
- rluC (ribosomal large subunit pseudouridine synthase C)

Further genes annotated to more specific terms (3):
PA1110, rluA, PA3968
